# thyroid hormone resistance syndrome

Organism: Homo sapiens
Source: Rat Genome Database disease ontology annotations
Evidence codes: EXP inferred from experiment; IAGP association of genotype and phenotype; ISS sequence or structural similarity

An inherited autosomal recessive trait, characterized by peripheral resistance to THYROID HORMONES and the resulting elevation in serum levels of THYROXINE and TRIIODOTHYRONINE. This syndrome is caused by mutations of gene THRB encoding the THYROID HORMONE RECEPTORS BETA in target cells. HYPOTHYROIDISM in these patients is partly overcome by the increased thyroid hormone levels.

Genes annotated directly (4):
- NCOA1 (nuclear receptor coactivator 1): ISS from MouseDO
- THRA (thyroid hormone receptor alpha): ISS from MouseDO
- THRB (thyroid hormone receptor beta): EXP from CTD PMID:10660344; IAGP from ClinVar; IAGP from ClinVar PMID:1548332; 3 more | susceptibility, IAGP PMID:15913586
- TRHR (thyrotropin releasing hormone receptor): EXP from CTD PMID:9141550

Further genes annotated to more specific terms (1):
PTGER2

Identifier: DOID:11633
Synonyms: generalized resistance to thyroid hormone; generalized thyroid hormone resistance; GRTH; GTHR; Refetoff DeWind DeGroot syndrome; Refetoff syndrome
Parent terms: is a hypothyroidism; is a syndrome; is a hyperthyroxinemia
Child terms with annotated genes: Generalized Thyroid Hormone Resistance, Autosomal Recessive (1); Generalized Thyroid Hormone Resistance, Autosomal Dominant (2)
